nucleosome binding
Gallus gallus, Gene Ontology annotations

Binding to a nucleosome, a complex comprised of DNA wound around a multisubunit core and associated proteins, which forms the primary packing unit of DNA into higher order structures.

Identifier: GO:0031491
Parent terms: is a chromatin binding; is a protein-containing complex binding
Child terms with annotated genes: nucleosomal DNA binding (14)
Aspect: molecular function
Evidence codes: IBA biological aspect of ancestor; IEA electronic annotation; ISS sequence or structural similarity

Genes annotated directly (4):
- SSRP1 (structure specific recognition protein 1): enables, IBA
- PARP1 (poly(ADP-ribose) polymerase 1): enables, IEA; ISS
- SUPT6H (SPT6 homolog, histone chaperone): enables, IBA
- ACTR6 (ARP6 actin-related protein 6 homolog): enables, IBA

Genes annotated directly: enables, IEA (14):
A0A8V0YVC0 CGAS CHD1L DNTTIP1 EZH1 H1-0 MLLT10 MLLT6 NAP1L4 NOC2L RAD51 RCC1 SMARCA1 SMARCA5

Genes annotated directly: enables, IBA; IEA (4):
GLYR1, HP1BP3, RNF168, RNF169

Genes annotated directly: contributes to, IBA (5):
- CABIN1 (calcineurin binding protein 1)
- ARID1B (AT-rich interaction domain 1B)
- ARID1A (AT-rich interaction domain 1A)
- EED (embryonic ectoderm development)
- HIRA (histone cell cycle regulator)

Further genes annotated to more specific terms (12):
HMGN1, H1-010, H1-01, H1-1R, H1-03, H1-1L, VRK1, HMGN2P46, HMGN4, P09987, HMGN5, A0A8V0YP06
